Organism: Homo sapiens
Source: miEAA, miRPathDB GO Biological process mature

microRNAs (7):
- hsa-miR-378a-3p
- hsa-miR-422a
- hsa-miR-205-5p
- hsa-miR-22-3p
- hsa-miR-223-3p
- hsa-miR-335-5p
- hsa-miR-3120-3p

microRNA set: steroid biosynthetic process
